Organism: Danio rerio
Source: Gene Ontology annotations
Aspect: biological process
Further genes annotated only to more specific terms: 486
Evidence codes: IEA electronic annotation

Genes annotated directly (1):
- atp6v1ab (ATPase H+ transporting V1 subunit Ab): involved in, IEA

GO term: homeostatic process
Any biological process involved in the maintenance of an internal steady state. Homeostasis allows cells and organisms to maintain stable internal conditions despite varying external conditions.
Identifier: GO:0042592
Synonyms: homeostasis
Parent terms: is a biological_process
Child terms with annotated genes: cellular homeostasis (180); multicellular organismal-level homeostasis (210); chemical homeostasis (241)
